GO term: negative regulation of chromatin organization
Species: Schizosaccharomyces pombe
Database: Gene Ontology annotations
Description: Any process that stops, prevents or reduces the frequency, rate or extent of chromatin organization.
Identifier: GO:1905268
Synonyms: down regulation of chromatin organisation; down regulation of chromatin organization; down regulation of establishment or maintenance of chromatin architecture; down-regulation of chromatin organisation; down-regulation of chromatin organization; down-regulation of establishment or maintenance of chromatin architecture
Parent terms: is a negative regulation of cellular component organization; is a regulation of chromatin organization
Regulates: negatively regulates chromatin organization
Child terms with annotated genes: negative regulation of heterochromatin organization (11)
Aspect: biological process
Evidence codes: NAS non-traceable author statement

Genes annotated directly (4):
- hip3 (histone chaperone Hip3): involved in, NAS PMID:20976105
- hip4 (histone H3.3-H4 chaperone, HIR complex subunit Hip4): involved in, NAS PMID:20976105
- slm9 (histone H3.3-H4 chaperone, HIR complex WD repeat subunit Hip2): involved in, NAS PMID:20976105
- hip1 (histone chaperone Hip1): involved in, NAS PMID:20976105

Complexes and other annotated entities (1):
- HIR histone chaperone complex: involved in, NAS PMID:20976105

Further genes annotated to more specific terms (11):
snf5 snf22 tor2 snf59 tor1 gad8 rsc1 mst2 cbp1 eri1 cti6
